Organism: Homo sapiens
Source: Rat Genome Database disease ontology annotations
Evidence codes: IEP expression pattern; ISO sequence orthology

Genes annotated directly (4):
- IFNG (interferon gamma): resistance, ISO PMID:20817868
- IL1B (interleukin 1 beta): IEP PMID:9927362
- IL5 (interleukin 5): IEP PMID:10934091
- MPO (myeloperoxidase): IEP PMID:10731862

Disease: status asthmaticus
An acute asthma that is characterized by an acute episode with a progressive severity that is poorly responsive to standard therapeutic measures, regardless of disease severity or phenotypic variant.
Identifier: DOID:9362
Synonyms: Asthmatic Crises; Asthmatic Crisis; Asthmatic Shock; Asthmatic Shocks; asthma with status asthmaticus; severe asthma attack
Parent terms: is a acute asthma
